# Progenitor cell, Embryonic heart

Organism: Homo sapiens
Source: CellMarker 2.0
Tissue: Embryonic heart
Condition: normal

Marker genes (2):
- MEF2C (myocyte enhancer factor 2C): experiment (PMID 31722692)
- KDR (kinase insert domain receptor): experiment (PMID 31722692)

Cell Ontology: CL:0011026
Papers: Single-cell reconstruction of differentiation trajectory reveals a critical role of ETS7 in human cardiac lineage commitment. BMC biology 2019 (PMID 31722692)
